Gene list: Chagas disease
Species: Homo sapiens
Database: Enrichr library Rare Diseases GeneRIF Gene Lists
Set type: genes associated with a disease
Resource: https://www.ncbi.nlm.nih.gov/gene/about-generif

Genes (179):
ABCB1 ABCG2 ABL1 ACE ACE2 ACTC1 ACVRL1 ADIPOQ ADRB1 AGTR1 AKT1 ALOX5 APEX1 APOH APP ATG16L1 BDNF BRCA2 C1QA CALB2 CARD11 CASP1 CASP3 CCL2 CCL3
CCL4 CCR2 CCR5 CD1D CD4 CDKN2A CFLAR CFTR CLEC11A CTLA4 CTSB CTSL CXCL10 CXCL8 CXCL9 CYP21A2 DAPK1 DEFA1 DEFB1 DGCR8 DICER1 DNAJB1 DROSHA DSG1 DUOX2
EGF ENPEP ENPP1 ENTPD1 FANCC FCGR2A FCN2 FHIT FN1 FOXO3 FOXP3 GNLY GSTM1 GSTT1 GZMA GZMB HARS1 HLA-A HLA-B HLA-DQA1 HLA-DQB1 HLA-DRB1 HM13 HMGB1 HMOX1
HP HSPA4 HSPB1 ICAM1 IFNB1 IFNG IFNL3 IL10 IL12B IL15 IL17A IL17F IL18 IL1A IL1B IL1RN IL2 IL2RA IL2RB IL4 IL4R IL6 IL6ST IL7 IL7R
IRF3 IRGM ITCH ITLN1 KLRK1 KRT18 LAMC1 LEP LGALS1 LGALS3 LGALS9 LILRB1 LTA MASP2 MBL2 MDC1 MICA MIF MIR217 MIR576 MMP2 MMP9 MTHFR NCR1 NCR3
NFE2L2 NFKBIL1 NLRP1 NOS2 NPPB NPPC NTRK1 NTRK3 OASL OSBP2 P2RX7 PALB2 PARG PARP1 PDGFRB PLN PNPLA8 POLB PRF1 PRNP PRSS1 PSIP1 PTGS2 PTPN22 PTX3
PYCARD RBBP8 RELA S1PR1 SDC4 SLC11A1 SPINK1 SQSTM1 ST3GAL1 STAT3 STING1 TBK1 TGFB1 TGFBR1 TGFBR2 TIRAP TLR2 TLR4 TLR9 TNF TNFRSF1A TNFRSF1B TP53 TRB TYK2
VDR VEGFA VIP XRCC1
